Relations of Homo sapiens ZHX2 in MSigDB transcription factor motif sets, through Pathway Commons

ZHX2 controls expression of AARS2; ABLIM1; ACVR1B; ADAM11; ADCYAP1; AFF3; AGL; ANKRD28; ANKRD39; ANKS1B; ARHGDIB; ARL3; ASXL2; ATF3; ATP6AP2; ATXN7L1; B3GLCT; BACE2; BARHL1; BBX; BDNF; BMAL1; BRMS1L; BRS3; BTG4.
ZHX2 controls expression of C11orf24; C11orf52; C1QTNF3; C1orf116; C2CD5; C3AR1; C6orf62; CACNA2D3; CALCOCO1; CALD1; CAVIN2; CDAN1; CDC42EP3; CDC42SE1; CDH13; CDIN1; CFB; CHRDL1; CITED1; CNOT2; CNPY2; CNTNAP2; COL8A1; CPN1; CREB5.
ZHX2 controls expression of CRLS1; CTDSPL2; CYP26B1; DCX; DLL4; DLX1; DLX2; DMPK; DMRTA1; DNAJB8; DNAJC11; DPYD; DPYSL2; DPYSL3; DSCAML1; DSG4; DTNA; DTX3; DUSP6; DVL2; ECEL1; ECT2; EDA; EFEMP1; EGFR.
ZHX2 controls expression of ELAVL2; EPB41L3; EPHA7; EPHB2; EPYC; ERG; ERVFC1-1; ESR1; EVA1A; FAM78A; FBLN2; FGF12; FLI1; FOXA1; FOXF2; FOXP1; GPC4; GPX1; GRHL3; GRIN2B; GRPR; GSX1; H3-3B; HABP2; HAS2.
ZHX2 controls expression of HAUS4; HERPUD2; HEXIM1; HGF; HOATZ; HOMEZ; HOXA1; HOXA4; HOXC10; HOXC4; HOXC6; HOXD10; HOXD9; HS3ST5; HTR2C; ID2; IL17C; IL1RAPL1; INA; ING4; IRF4; IRX4; IRX6; ITGA11; JARID2.
ZHX2 controls expression of JAZF1; JPH3; KCNMA1; KCNN3; KCTD15; KIRREL3; KIRREL3-AS3; KLF15; KRT84; KRT85; LAMC1; LAMTOR3; LIG3; LINC00173; LMO4; LONRF2; LRFN5; LRMDA; LRRTM3; MAP2K7; MAP4; MAP4K4; MBD1; MCTP2; MEIS2.
ZHX2 controls expression of MINK1; MIR9-1HG; MLLT11; MMP27; MRPL48; MSX2; MTMR4; MYBPC1; MYC; MYO18A; MYO3B; MYOCD; MZB1; NDUFB8; NHLH2; NIPBL; NKX2-2; NOG; NOL4L; NR0B2; NR2F1; OTP; PACSIN3; PALMD; PART1.
ZHX2 controls expression of PCBP1; PCDHGC3; PCSK2; PDGFRA; PDZRN4; PELI2; PHF21A; PHOX2B; PKP4; PLAGL2; PLEKHA6; PMF1; POFUT1; POLG2; PPM1K; PRDM13; PROX1; PRRX1; PSMA8; PUM2; RAB21; RASL10B; RBFOX1; RBFOX2; RBMS1.
ZHX2 controls expression of ROGDI; RTN4RL1; S1PR1; SATB2; SCAI; SEC16B; SEMA3C; SERPINB2; SERTAD4; SESN3; SFXN2; SHOX2; SIPA1; SIX1; SLC10A6; SLC18A2; SLC4A4; SMC4; SMG1; SOAT1; SOX4; SP4; SPATA7; SPINK6; SPMIP5.
ZHX2 controls expression of SPTB; SRSF8; STC1; STEAP1; STX7; SULF1; SULF2; TANK; TBR1; TCEAL7; TECTA; TENM1; TEX15; TMEM178A; TMEM71; TPP1; TRERF1; TTC12; USP26; USP34; UTS2; VAPB; WIPI1; WNK1; WNT7A.
ZHX2 controls expression of XK; XPR1; ZBTB18; ZEB2; ZFHX3; ZFHX4; ZFPM2; ZIC1; ZIC4; ZMYND8; ZNF143; ZNF202; ZNF281; ZNF462; ZNF654.
ZHX2 has its expression controlled by AR; ATF2; ATF4; ATP12A; DDIT3; EGR1; EGR2; EGR3; EGR4; ELF2; ETS2; FOXA1; FOXA2; FOXC1; FOXD3; FOXF2; FOXI1; FOXJ1; FOXJ2; FOXL1; FOXO4; GCM1; GFI1; IRF7; JUN.
ZHX2 has its expression controlled by KAT2B; KLF12; LEF1; MAF; MAX; MEF2A; MYC; MYCN; NFE2L1; NFIL3; ONECUT1; PAX3; PAX4; PBX1; PITX2; POU2F1; POU3F1; RUNX2; SMAD3; STAT3; TCF3; TCF4; TP53; ZEB1.